Organism: Mus musculus
Source: CellMarker 2.0
Tissue: Bone marrow
Condition: normal

Marker genes (7):
- Adipoq (adiponectin, C1Q and collagen domain containing): experiment (PMID 32286228)
- Apoe (apolipoprotein E): experiment (PMID 32286228)
- Cebpa (CCAAT/enhancer binding protein alpha): experiment (PMID 32286228)
- Cebpb (CCAAT/enhancer binding protein beta): experiment (PMID 32286228)
- Lpl (lipoprotein lipase): experiment (PMID 32286228)
- Plin1 (perilipin 1): experiment (PMID 34957577)
- Pparg (peroxisome proliferator activated receptor gamma): experiment (PMID 32286228)

Cell type: Adipocyte, Bone marrow
Cell Ontology: CL:0000136
Papers: Single cell transcriptomics identifies a unique adipose lineage cell population that regulates bone marrow environment. eLife 2020 (PMID 32286228) | Single-cell transcriptomics of LepR-positive skeletal cells reveals heterogeneous stress-dependent stem and progenitor pools. The EMBO journal 2021 (PMID 34957577)
